# Thimerosal

Organism: Homo sapiens
Source: Harmonizome dataset CTD Gene-Chemical Interactions
Set type: chemical
Association: gene-chemical associations by manual literature curation
Measurement: association by literature curation

An alkylmercury compound (approximately 49% mercury by weight) used as an antiseptic and antifungal agent. (Chemical Entities of Biological Interest Ontology, CHEBI_9546)

Genes (38):
- TSHB (thyroid stimulating hormone subunit beta)
- CD86 (CD86 molecule)
- XIAP (X-linked inhibitor of apoptosis)
- MAPK3 (mitogen-activated protein kinase 3)
- IL6 (interleukin 6)
- FSHB (follicle stimulating hormone subunit beta)
- MTR (5-methyltetrahydrofolate-homocysteine methyltransferase)
- LHB (luteinizing hormone subunit beta)
- IL5 (interleukin 5)
- GRIN1 (glutamate ionotropic receptor NMDA type subunit 1)
- GRIN2B (glutamate ionotropic receptor NMDA type subunit 2B)
- POMC (proopiomelanocortin)
- PTK2 (protein tyrosine kinase 2)
- GRIK5 (glutamate ionotropic receptor kainate type subunit 5)
- MAPK9 (mitogen-activated protein kinase 9)
- SLC22A4 (solute carrier family 22 member 4)
- IFNG (interferon gamma)
- PLCG1 (phospholipase C gamma 1)
- TOP2A (DNA topoisomerase II alpha)
- BIRC3 (baculoviral IAP repeat containing 3)
- CCNB1 (cyclin B1)
- IL13 (interleukin 13)
- TNF (tumor necrosis factor)
- MAPK1 (mitogen-activated protein kinase 1)
- FN1 (fibronectin 1)
- PRL (prolactin)
- AIFM1 (apoptosis inducing factor mitochondria associated 1)
- CASP9 (caspase 9)
- CDK4 (cyclin dependent kinase 4)
- NTRK1 (neurotrophic receptor tyrosine kinase 1)
- MAPK8 (mitogen-activated protein kinase 8)
- MAPK14 (mitogen-activated protein kinase 14)
- CXCL8 (C-X-C motif chemokine ligand 8)
- SLC1A1 (solute carrier family 1 member 1)
- IGF1 (insulin like growth factor 1)
- ALB (albumin)
- NGF (nerve growth factor)
- CASP3 (caspase 3)

Link: http://ctdbase.org/detail.go?type=chem&acc=D013849
